neuronopathy, distal hereditary motor, type 5B
Homo sapiens, GenCC gene-disease validity submissions

Identifier: MONDO:0013884

Genes (1):
- REEP1 (receptor accessory protein 1): limited (autosomal dominant, Ambry Genetics); strong (autosomal dominant, Labcorp Genetics (formerly Invitae)) PMID:18321925 PMID:22703882; strong (autosomal dominant, PanelApp Australia) PMID:22703882 PMID:27066569
